# Sporadic Burkitt's lymphoma

Organism: Homo sapiens
Source: Enrichr library DisGeNET
Set type: genes associated with a disease
Resource: https://www.disgenet.org

Genes (22):
- LOC390714
- ITGB2 (integrin subunit beta 2)
- TCF3 (transcription factor 3)
- IGHV3-69-1 (immunoglobulin heavy variable 3-69-1 (pseudogene))
- MDM2 (MDM2 proto-oncogene)
- MYC (MYC proto-oncogene, bHLH transcription factor)
- IGH (immunoglobulin heavy locus)
- MYCN (MYCN proto-oncogene, bHLH transcription factor)
- TELO2 (telomere maintenance 2)
- ETV7 (ETS variant transcription factor 7)
- E2F1 (E2F transcription factor 1)
- IGHV3OR16-7 (immunoglobulin heavy variable 3/OR16-7 (pseudogene))
- NQO1 (NAD(P)H quinone dehydrogenase 1)
- TP53 (tumor protein p53)
- CDKN2A (cyclin dependent kinase inhibitor 2A)
- BCL6 (BCL6 transcription repressor)
- LAIR1 (leukocyte associated immunoglobulin like receptor 1)
- ITGAL (integrin subunit alpha L)
- ARID1A (AT-rich interaction domain 1A)
- LOC102723407 (immunoglobulin heavy variable 4-38-2-like)
- LOC105379528
- E2F4 (E2F transcription factor 4)
